# ETS2 (ETS proto-oncogene 2, transcription factor)

Organism: Homo sapiens
Source: ChEA3 tissue library, circulatory
Content: genes co-expressed with the factor in samples of this tissue

Co-expressed genes (300):
RASGRP3, IL6R, C11orf96, TRIB1, ZBTB43, IGSF6, FOS, MYLIP, NR4A2, FNIP2, ATF3, SDCBP, TBXAS1, RRAD, SAT1, C1QA, MS4A4A, PPTC7, MKNK1, IGHVII-30-43, FCER1G, PRDM1, CCRL2, PNRC1, AQP9,
AC010095.6, GMFG, ITGAX, SDS, CPVL, RP11-30B1.1, KLF6, HCAR2, ARID4B, TMEM176B, KMO, TSC22D2, CD53, ZNF706, ZNF267, VRTN, ZFP36, HES1, FTLP5, LRRFIP1, EPC1, SCML1, CCDC152, TMIGD3, SELE,
CA2, SAV1, CNKSR3, THEMIS, BCL2A1, LY86, TIMM8BP2, CCL3L3, ZMYM5, LAPTM5, CTSS, BTG1, LYN, BIRC3, CCR5, USP12, CTD-2062F14.2, MTCO2P2, TYROBP, SPP1, OSM, CD83, LILRB4, IL2RG, IRF8,
CCL3, RP11-368J21.3, CXCL2, NFKBIA, SLAMF7, LRMDA, TRGC2, GADD45B, PLA2G7, STX11, SNX10, HSPA6, HCAR3, G0S2, LPAR6, GNRHR2, MTND1P23, APOC1, PLEK, FTLP2, PKD2L2, CYTH1, TMEM273, ANKRD12, LONRF3,
ELF1, HLA-DRB1, FOLR2, NACA3P, LCP2, HEY1, RCSD1, ISG20, CH17-8C20.5, PIK3R5, MAP1LC3B2, BORCS7, FTLP15, ARC, EGR1, CD80, NCF2, CCL4, RPS23P8, CCL20, FTLP8, HLA-DRB3, C1QB, RP11-692N5.2, PLCXD2,
RPS12P5, CAMTA1, CCNL1, MAP3K8, SON, NCF4, AC004813.1, MRNIP, RPS27P27, LAMTOR5P1, CXCL3, RSRC2, RPL30P13, SLAMF1, NDUFC2-KCTD14, SFMBT2, CD300LF, TRGC1, TRAC, ICAM4, SLC25A53, TRBC1, HSPE1P4, ITM2A, LCK,
SEMA4A, RP11-251G23.2, RBM44, EVI2B, CD8A, NSUN4, RP11-686D22.10, EGR3, IL2RA, GGTA1P, MNDA, BCL2L11, MMP9, TRAF1, XCL2, HLA-DMA, MOGAT1, AIF1, HLA-DPB1, CCL18, CLEC2B, SCIMP, KMT2E, ITGAM, TBC1D15,
NRBF2P3, HIGD1B, ZFP91-CNTF, GNLY, L1TD1, TREM2, RGCC, CCL3L1, CARD16, RP11-347J14.4, HLA-DRB5, CDC14A, KRTAP3-2, OTOA, FOSB, HLA-DRB7, BAZ1A, AP1S2, ERO1B, KLRB1, MTCYBP4, CD300LB, TNFSF14, STARD8, TRAV6,
NINJ1, TXNP3, AQP3, TRAT1, RP11-551L14.4, GADD45G, HES5, RP11-758G22.1, RPL7P50, HSPE1P3, ZCCHC10, FTLP3, KLHL6, P2RX7, HSPE1P1, C1orf162, MAFB, CX3CL1, NAA16, LRRC69, GIMAP5, FGR, ARMCX7P, ZBTB21, ABHD3,
PRF1, FCGR2B, RP11-154D3.1, DUSP1, RP11-12A2.1, HSPA1A, OTUD1, SULT1C2, RGS17P1, LGALS8, AC006978.6, RP11-294J22.5, UNCX, APBB1IP, B3GNT5, ZNHIT1P1, NFATC2, RASD1, DNAJA4, SLC4A10, CNOT4, ST18, RP11-419L20.2, SGK3, RPS15AP6,
CLLU1-AS1, PCDHGA10, RP11-34P1.2, AC109638.1, RILPL2, MTCO1P40, HMGB1P21, ADRB2, ARL5B, ST3GAL6, RYBP, SGIP1, GPR82, CEACAM1, CTD-2262B20.1, N4BP2L1, DUSP2, DPYS, ARID4A, RP11-361A23.2, CD86, TM2D3, ADAMTS4, VSIG4, APOE,
RP11-745O10.4, KLF10, GCHFR, LCP1, TRDC, SIGLEC5, ADGRB3, PLBD1, CLIC2, RP11-471J7.1, CALHM6, IER5, CD3D, NR4A3, VNN1, AKR7L, PILRA, LYSMD4, SLC1A3, ARID5A, UBBP4, CCDC82, VAMP8, ZNF177, TIPARP
